Gene set: MP_PROTRUDING_TONGUE
Species: Mus musculus
Database: MSigDB 2026.2.Mm, Mammalian Phenotype Ontology
Description: the tongue extends out beyond the oral cavity past the lips; may be due to paralysis, oral cavity size, tongue hypoplasia or dysfunction of the hypoglossal nerve
Exact source: MP:0009908

Members (25):
Col2a1, Pthlh, Col11a1, Slc35a3, Slc35d1, Sim2, Pth1r, Creb3l2, Shroom3, Tmem209, Kdf1, Vps4a, Lrp6, Acan, Axin2, Slc25a1, Slc26a2, Slc27a4, Strada, Rcn3, Wdr11, Papss2, Nubp2, Ubn2, Ppfibp1
